cognitive disorder
Saccharomyces cerevisiae S288C, Alliance of Genome Resources disease annotations

A disease of mental health that affects cognitive functions including memory processing, perception and problem solving.

Identifier: DOID:1561
Synonyms: Clerambault syndrome; cognition disorder; Cognition Disorders; cognitive disease; Delirium, Dementia, Amnestic, Cognitive Disorders; Kandinsky Syndrome
Parent terms: is a disease of mental health
Child terms with annotated genes: X-linked female-restricted neurodegenerative disorder with Parkinsonism and cognitive impairment (1); Huntington's disease (45); dementia (191); anxiety disorder (10); psychotic disorder (70); mood disorder (48); subacute delirium (4)
Evidence codes: IEA electronic annotation

Associated genes (7):
- ABF2 (DNA-binding protein ABF2): marker via orthology, IEA based on Hmgb1 (Rno)
- ABP1 (Abp1p): marker via orthology, IEA based on Dbn1 (Rno)
- ARP3 (actin-related protein 3): marker via orthology, IEA based on Actr3 (Rno)
- CCH1 (calcium channel protein CCH1): implicated via orthology, IEA based on SCN8A (Hsa)
- GLR1 (glutathione-disulfide reductase GLR1): marker via orthology, IEA based on GSR (Hsa)
- HSC82 (Hsp90 family chaperone HSC82): marker via orthology, IEA based on HSP90AA1 (Hsa)
- HSP82 (Hsp90 family chaperone HSP82): marker via orthology, IEA based on HSP90AA1 (Hsa)

Further genes annotated to more specific terms (257):
AAC1 AAC3 AAD10 AAD14 AAD3 AAD4 AAT1 ADE1 AGC1 AKR1 AKR2 ALD2 ALD3 ALD4 ALD5 ALD6 ALG9 AQY1 ARC40 ARG1 ATG18 ATG21 ATP1 ATP16 ATP20
ATP3 ATP5 ATP6 ATP7 BAR1 BNA1 BNA4 BNA6 BNI4 BRE2 BUD2 BZZ1 CAP2 CAT2 CCC2 CDC3 CDC33 CDC42 CDC48 CDC55 CIT1 CIT2 CIT3 CKA1 CKA2
CLA4 CMD1 CMP2 CNA1 CNB1 COR1 COX2 CTA1 CTS2 CTT1 CYC1 CYC7 CYM1 DAL5 DAL80 DID4 DNM1 DSK2 DYN1 ECM10 EFT1 EFT2 ENO1 ENO2 ERG11
ERG2 ERR1 ERR2 ERR3 ERV25 ESS1 EUG1 FIS1 FMS1 FOL2 FPR2 FRE7 FRQ1 FUS3 FZO1 GAT1 GDH1 GDH3 GDI1 GIN4 GLN1 GSH2 GTT2 GZF3 HLJ1
HMG1 HMG2 HMS1 HMX1 HOG1 HOS4 HPA2 HPA3 HRP1 HRR25 HSF1 HSL1 HSP60 HST1 HST2 IDH1 IFA38 IKS1 INM1 INM2 JHD2 KAR2 KCC4 KEX2 KGD2
KIN28 KSS1 LTE1 MAS1 MCM2 MEC1 MET12 MET13 MGM1 MHT1 MIP1 MIX17 MPS1 MRE11 MRK1 MSL1 NHP10 NHX1 NMA111 NOP13 NPL3 NTO1 PAC1 PBS2 PDE2
PDI1 PEP1 PEP4 PET9 PHO85 PHO87 PHO90 PHO91 PKC1 PKH1 PKH2 PLC1 POL30 POR1 POR2 PRE3 PTC1 PUT1 QCR7 RAD3 RAM1 RAV2 RCK2 RHO1 RIM11
RPD3 RPS6A RPS6B RPT6 RRS1 SAC6 SAM1 SAM2 SAS3 SCH9 SEC17 SEC9 SET1 SIN3 SIR2 SIS1 SKM1 SKO1 SNF1 SNP1 SNT1 SOA1 SOD1 SOD2 SPO20
SPT15 SRY1 SSA1 SSA2 SSA3 SSA4 SSC1 SSE1 SSE2 SSL2 SSO1 SSO2 STE20 STE23 STE4 SUI2 TDH1 TDH2 TDH3 TEF1 TEF2 TEL1 TEP1 TFS1 THI73
TIF3 TIM13 TIM8 TNA1 TOM40 TOR1 TOR2 TUB1 TUB2 TUB3 TYE7 UFD1 UGA1 ULA1 VPS30 VPS73 VTH1 VTH2 VVS1 XRN1 YAK1 YAP1801 YAP1802 YDJ1 YHB1
YLR179C YNR065C YPK3 YPS3 YPS7 YUH1 YVC1
